# decreased level of regulation of sexual differentiation gene mRNA during nitrogen starvation

Organism: Schizosaccharomyces pombe
Source: PomBase single-locus phenotype annotations

A cell phenotype in which the amount of one or more regulation of sexual differentiation RNAs measured in a cell is lower than normal (i.e. lower than observed in wild-type cells) when the cell is subject to nitrogen starvation. Sexual differentiation RNAs are transcribed from genes whose products are involved in sexual differentiation, i.e. mating and sporulation.

Genes whose perturbation gives this phenotype (4):
- lsg1 (Lsk1 complex gamma subunit lsg1): lsg1delta (deletion, transcript expression level) PMID:22144909
- rpb1 (DNA-directed RNA polymerase II subunit Rpb1): rpb1-S2A(r5-r29) (amino_acid_mutation, Not assayed or wild type, transcript expression level) PMID:22771993; rpb1-CTD-S2A(r1-r12)delta(r13-r29) (amino_acid_deletion_and_mutation, Not assayed or wild type, microscopy) PMID:22144909; rpb1-CTD-S2A(r5-r29)S7A(r5-r29) (amino_acid_mutation, Not assayed or wild type, transcript expression level) PMID:22771993
- ssp2 (AMP-activated serine/threonine-protein kinase catalytic subunit Ssp2): ssp2delta (deletion, transcript expression level) PMID:22375066
- tor2 (TORC1 serine/threonine protein kinase Tor2): tor2+ (wild_type, Overexpression, transcript expression level) PMID:20634885

Identifier: FYPO:0004461
Synonyms: decreased level of regulation of sexual differentiation gene mRNA during nitrogen depletion; decreased level of regulation of sexual differentiation gene mRNA during nitrogen deprivation; decreased level of regulation of sexual differentiation gene RNA during nitrogen starvation; decreased level of regulation of sexual differentiation gene transcripts nitrogen starvation; decreased level of sexual differentiation regulation gene mRNA during nitrogen starvation; reduced level of regulation of sexual differentiation gene mRNA during nitrogen starvation
Parent terms: is a decreased RNA level during nitrogen starvation
